# SLC38A10

Organism: Homo sapiens
Source: miEAA, NPInter mature

microRNAs (54):
- hsa-miR-106a-3p
- hsa-miR-106b-3p
- hsa-miR-1298-5p
- hsa-miR-1306-3p
- hsa-miR-130a-3p
- hsa-miR-144-3p
- hsa-miR-147b-3p
- hsa-miR-149-3p
- hsa-miR-151a-3p
- hsa-miR-151b
- hsa-miR-15b-5p
- hsa-miR-16-1-3p
- hsa-miR-184
- hsa-miR-195-3p
- hsa-miR-199a-5p
- hsa-miR-199b-5p
- hsa-miR-20b-3p
- hsa-miR-212-5p
- hsa-miR-214-5p
- hsa-miR-216a-3p
- hsa-miR-217-5p
- hsa-miR-27b-3p
- hsa-miR-296-3p
- hsa-miR-3064-3p
- hsa-miR-3129-5p
- hsa-miR-3184-3p
- hsa-miR-328-3p
- hsa-miR-342-3p
- hsa-miR-34a-3p
- hsa-miR-34c-5p
- hsa-miR-3681-3p
- hsa-miR-370-3p
- hsa-miR-382-5p
- hsa-miR-423-5p
- hsa-miR-424-5p
- hsa-miR-449a
- hsa-miR-449b-3p
- hsa-miR-485-3p
- hsa-miR-491-3p
- hsa-miR-497-3p
- hsa-miR-501-3p
- hsa-miR-502-5p
- hsa-miR-503-3p
- hsa-miR-506-3p
- hsa-miR-519d-3p
- hsa-miR-526b-3p
- hsa-miR-615-3p
- hsa-miR-6504-3p
- hsa-miR-668-3p
- hsa-miR-6884-5p
- hsa-miR-6893-3p
- hsa-miR-7-2-3p
- hsa-miR-760
- hsa-miR-93-3p
